Organism: Mus musculus
Source: miEAA, GO Annotations indirect mature

microRNAs (4):
- mmu-miR-124-3p
- mmu-miR-133a-3p
- mmu-miR-155-5p
- mmu-miR-31-5p

microRNA set: positive regulation of lipase activity (GO:0060193)
